# spondyloepimetaphyseal dysplasia with joint laxity type 2

Organism: Xenopus tropicalis
Source: Alliance of Genome Resources disease annotations
Evidence codes: IEA electronic annotation

A spondyloepimetaphyseal dysplasia with joint laxity characterized by short stature, distinctive midface retrusion, progressive knee malalignment, generalized ligamentous laxity, multiple joint dislocations, and mild spinal deformity that has material basis in heterozygous mutation in KIF22 on chromosome 16p11.2.

Associated genes (1):
- kif22 (kinesin family member 22): implicated via orthology, IEA based on KIF22 (Hsa)

Identifier: DOID:0112199
Synonyms: KIF22-related condition; SEMDJL2; SEMD-MD; spondyloepimetaphyseal dysplasia with joint laxicity, Hall type; spondyloepimetaphyseal dysplasia with joint laxity, Hall type; spondyloepimetaphyseal dysplasia with joint laxity, leptodactylic type
Parent terms: is a autosomal dominant disease; is a spondyloepimetaphyseal dysplasia with joint laxity
